Organism: Homo sapiens
Source: Harmonizome dataset GO Molecular Function Annotations 2015
Set type: molecular function

Genes (39):
ANKRD1 BMAL1 CLOCK CREB1 CREBBP FOXH1 HIPK2 ISL1 JADE1 JUN KLF4 LMO2 MED12 MEF2A MIXL1 NCOA1 NEUROD1 NFE2L1 NKX2-5 NOTCH1 NR1H4 PITX1 PITX2 POU1F1 POU3F1
POU3F2 PPARA SMARCA2 SMARCA4 SOX10 SOX11 SOX12 SOX4 TBX20 TFAP2A TFAP2B WBP2 WWOX ZFPM2

Set: rna polymerase ii transcription factor binding transcription factor activity involved in positive regulation of transcription
Interacting selectively and non-covalently with an RNA polymerase II transcription factor, which may be a single protein or a complex, in order to increase the frequency, rate or extent of transcription from an RNA polymerase II promoter. A protein binding transcription factor may or may not also interact with the template nucleic acid (either DNA or RNA) as well. (Gene Ontology, GO_0001190)
Link: http://amigo.geneontology.org/amigo/term/GO:0001190
